MAP2K3 (mitogen-activated protein kinase kinase 3)
Homo sapiens, KEA3, prePPI library

Content: binding partners predicted by PrePPI

Interacting proteins (415):
ABL1, ABL2, ACTN4, ACVR1B, ACVR2B, ACVRL1, AKT1, AKT2, AKT3, ALDOC, ALK, APP, ARAF, ARRB1, ARRB2, ASB6, AURKA, AURKB, AURKC, BAG3, BCCIP, BCL3, BCR, BMX, BRCA1,
BTK, BTRC, CAMK1, CAMK1D, CAMK2A, CAMK2B, CAMK2G, CAMKK1, CAMKK2, CCNA2, CCNB1, CCND1, CCND2, CCND3, CCNE1, CCNF, CCNG1, CCNK, CCNT1, CCNY, CCNYL1, CDC37, CDC42BPA, CDC42BPB, CDC42BPG,
CDK1, CDK10, CDK11A, CDK11B, CDK12, CDK13, CDK14, CDK15, CDK16, CDK2, CDK20, CDK4, CDK5, CDK5R1, CDK7, CDK9, CDKL2, CDKL4, CDKN1A, CDKN2A, CDKN2D, CHEK1, CHUK, CIT, CLK2,
CLK3, CLK4, CSK, CSNK1A1, CSNK1A1L, CSNK1D, CSNK1E, CSNK1G1, CSNK1G2, CSNK2A1, CSNK2A2, CSNK2A3, CTNNB1, CUL1, DAPK1, DAPK2, DAPK3, DBNL, DCLK1, DCLK2, DCLK3, DCTN1, DDR2, DGKZ, DIPK2A,
DMPK, DYRK1A, DYRK1B, DYRK2, DYRK3, DYRK4, EGFR, EIF2AK1, EIF4A3, ELAVL1, ELK1, EP300, EPHA2, EPHB1, ERBB2, ERBB3, ERN1, ERN2, FEM1A, FES, FGFR2, FGFR3, FGFR4, FGR, FLT1,
FOXA3, FOXL1, FOXS1, FYN, FZR1, GAB2, GABPB1, GAK, GIT1, GLIS3, GNAI2, GNAQ, GNAS, GNB1, GRB2, GRIN1, GRK1, GRK2, GRK4, GRK5, GRK6, GRK7, GSK3A, GSK3B, HCK,
HDAC1, HIPK1, HIPK2, HIPK3, HIPK4, HRAS, HSP90AB1, HSPA5, IKBKB, IKBKG, ILK, INPPL1, INSR, IRAK1, IRAK2, IRAK3, IRS1, IRS2, ITK, JAK1, JAK2, JAK3, KALRN, LATS1, LATS2,
LIMK1, LIMK2, LMTK2, LRRK1, LRRK2, LYN, MADD, MAK, MAP2K1, MAP2K2, MAP2K3, MAP2K6, MAP2K7, MAP3K1, MAP3K10, MAP3K11, MAP3K13, MAP3K14, MAP3K2, MAP3K20, MAP3K21, MAP3K3, MAP3K4, MAP3K5, MAP3K6,
MAP3K7, MAP3K8, MAP3K9, MAP4K1, MAP4K2, MAP4K3, MAP4K4, MAP4K5, MAPK1, MAPK11, MAPK12, MAPK13, MAPK14, MAPK15, MAPK3, MAPK4, MAPK6, MAPK7, MAPK8IP1, MAPK8IP2, MAPK8IP3, MAPKAPK2, MAPKAPK3, MAPKAPK5, MARK2,
MARK4, MAST1, MAST2, MAST3, MAST4, MATK, MET, MINK1, MKNK1, MKNK2, MOK, MSN, MYC, MYH6, MYLK, MYLK2, NCK2, NEK1, NEK10, NEK11, NEK2, NEK4, NEK6, NEK9, NFKB1,
NFKB2, NFKBIA, NIM1K, NLK, NOTCH1, NPHS1, NPM1, NPR1, NRBP1, NUAK1, NUAK2, OXSR1, PAK1, PAK2, PAK4, PAK6, PDPK1, PHKG1, PHKG2, PIM1, PIM3, PINK1, PKIB, PKIG, PKMYT1,
PKN1, PKN2, PKN3, PLCB2, PLK1, PLK2, PLK3, PPP1R16A, PPP2CA, PPP2R1A, PRKAA1, PRKAA2, PRKAB1, PRKACA, PRKACB, PRKACG, PRKAR1B, PRKAR2A, PRKAR2B, PRKCA, PRKCD, PRKCE, PRKCG, PRKCH, PRKCI,
PRKCQ, PRKCZ, PRKD1, PRKD2, PRKD3, PRKG1, PRKG2, PRKX, PSKH1, PSMD1, PSMD4, PTK2B, PTK6, PTK7, PTPA, RAC1, RAF1, RCAN1, RET, RIOK3, RIPK1, RIPK2, ROCK1, ROCK2, ROR1,
RPL13, RPS6KA1, RPS6KA2, RPS6KA3, RPS6KA4, RPS6KA6, RPS6KB1, RPS6KB2, RPS6KC1, RPS6KL1, SBK2, SCYL1, SCYL2, SFN, SGK2, SGK3, SHC1, SIK1, SIK2, SIK3, SLK, SMAD3, SMAD7, SMG5, SNW1,
SPAG9, SQSTM1, SRC, SRMS, SRPK1, SRPK2, STAT1, STAT3, STAT6, STK11, STK16, STK17A, STK17B, STK24, STK25, STK26, STK3, STK32B, STK32C, STK33, STK38, STK38L, STK4, STK40, STRADA,
STRADB, SYK, TAOK1, TAOK2, TAOK3, TEC, TESK2, TEX14, TGFBR1, TGFBR2, TINF2, TLK1, TLK2, TNIK, TNK2, TP53, TRAF2, TRAF4, TRAF6, TRAF7, TRIB1, TRIB2, TRIB3, TRIM28, TSSK1B,
TSSK2, TSSK3, TTBK2, ULK1, ULK4, VAV2, VAV3, VCP, VRK3, YWHAB, YWHAE, YWHAG, YWHAH, YWHAQ, YWHAZ
